Organism: Arabidopsis thaliana
Source: Gene Ontology annotations
Aspect: biological process
Evidence codes: IBA biological aspect of ancestor

Genes annotated directly (3):
- DJ1A (Class I glutamine amidotransferase-like superfamily protein): involved in, IBA
- DJ1B (Class I glutamine amidotransferase-like superfamily protein): involved in, IBA
- DJ1C (Class I glutamine amidotransferase-like superfamily protein): involved in, IBA

GO term: glyoxal metabolic process
The chemical reactions and pathways involving glyoxal.
Identifier: GO:1903189
Synonyms: glyoxal metabolism
Parent terms: is a aldehyde metabolic process
